# Leber Hereditary Optic Neuropathy, Autosomal Recessive  2

Organism: Homo sapiens
Source: Rat Genome Database disease ontology annotations
Evidence codes: IAGP association of genotype and phenotype

A disease characterized by subacute bilateral or asymmetrical visual loss, optic nerve pseudoedema and peripapillary telangiectasia in the early phase of the disease, and eventual partial recovery in some patients. Caused by compound heterozygous mutation in the NDUFS2 gene on chromosome 1q23.

Genes annotated directly (1):
- NDUFS2 (NADH:ubiquinone oxidoreductase core subunit S2): IAGP from OMIM; IAGP from ClinVar PMID:20818383; IAGP from ClinVar PMID:25741868; 1 more

Identifier: DOID:9000200
Synonyms: LEBER-LIKE HEREDITARY OPTIC NEUROPATHY, AUTOSOMAL RECESSIVE 2; LHONAR2
Parent terms: is a Leber hereditary optic neuropathy
